Cell type: Glial cell, Brain
Species: Mus musculus
Database: CellMarker 2.0
Cell Ontology: CL:0000125
Papers: Retinal macroglia changes in a triple transgenic mouse model of Alzheimer's disease. Experimental eye research 2014 (PMID 25149907) | Single-cell transcriptomic analysis of mouse neocortical development. Nature communications 2019 (PMID 30635555) | Molecular architecture of the developing mouse brain. Nature 2021 (PMID 34321664) | Diversity of developing peripheral glia revealed by single-cell RNA sequencing. Developmental cell 2021 (PMID 34469751) | Comprehensive analyses of RNA-seq and genome-wide data point to enrichment of neuronal cell type subsets in neuropsychiatric disorders. Molecular psychiatry 2021 (PMID 34719691) | Recent advances in the developmental origin of neuroblastoma: an overview. Journal of experimental & clinical cancer research : CR 2022 (PMID 35277192)
Tissue: Brain
Condition: normal

Marker genes (7):
- Egfr (epidermal growth factor receptor): experiment (PMID 34321664)
- Hes1 (hes family bHLH transcription factor 1): experiment (PMID 34719691)
- Mki67 (antigen identified by monoclonal antibody Ki 67): experiment (PMID 30635555)
- Plp1 (proteolipid protein (myelin) 1): experiment (PMID 34469751); review (PMID 35277192)
- S100a1 (S100 calcium binding protein A1): reported as S100; experiment (PMID 25149907)
- Sox10 (SRY (sex determining region Y)-box 10): experiment (PMID 34469751); review (PMID 35277192)
- Tnc (tenascin C): experiment (PMID 34321664)
